Set: telomeric DNA binding (GO:0042162)
Species: Caenorhabditis elegans
Database: WormEnrichr library GO Molecular Function GeneRIF Predicted zscore
Set type: genes predicted for the term from their co-expression with genes already linked to it

Genes (200):
cks-1, sftb-6, fndc-1, dnj-22, gtf-2H5, F42A9.8, K05C4.7, rbx-1, T01C3.2, exos-3, set-1, Y69A2AR.28, dpy-30, C16C8.4, C36B1.14, mob-1, ccch-3, tsp-12, rpb-8, psf-1, tost-1, bir-1, F56D1.1, D1007.4, mei-1,
pfd-4, rfc-3, gtf-2E1, lin-54, grp-1, npp-18, F02D10.6, ash-2, Y42H9AR.4, vhl-1, M106.7, thk-1, gfl-1, metl-5, nxt-1, sam-4, C02F5.13, vps-29, mxl-1, T07D4.5, rpb-10, memb-2, lmd-1, cic-1, C25A1.1,
R144.6, D1014.4, ttb-1, let-391, arv-1, R12C12.6, F48C1.5, snu-13, ZK795.3, ccdc-55, csn-5, F36D3.1, Y52E8A.2, cdk-7, D2024.5, hel-1, pal-1, dhfr-1, mzt-1, B0205.1, rpb-7, kbp-1, C08H9.16, pen-2, mrg-1,
ska-1, cutc-1, Y37E11AM.2, W06D11.3, D2089.8, mdt-10, ssna-1, K08E4.2, T05H4.11, prel-1, rsp-4, sut-6, ran-1, wrb-1, fbxa-206, pot-1, cyn-11, taf-13, R09F10.8, psf-3, cyn-10, B0393.8, C49C3.6, pch-2, ccnk-1,
apc-11, Y39B6A.13, phip-1, gras-1, F54D5.5, pmlr-1, K04G7.1, rpb-5, F22B5.10, T04A8.8, blos-1, R04F11.3, snr-5, mig-32, elof-1, blos-9, idi-1, dnj-23, pigc-1, rpb-4, snr-4, F26A1.1, air-1, D1046.18, dscc-1,
erh-2, pabp-2, ham-3, F09E5.11, C49C8.3, ska-3, mdt-18, rsp-6, cmt-1, kbp-3, T07A9.15, cfim-1, psf-2, lsy-22, ari-1.2, T28D9.1, C16C10.4, F40F8.11, spcs-2, lid-1, syp-2, F52D10.2, C02B10.4, Y75B8A.18, Y42H9B.3,
R05F9.9, unc-59, C47E8.4, jhdm-1, ZK632.14, lgg-3, cpsf-4, htz-1, F25H2.4, F10E9.7, sup-46, F43G9.13, mdt-22, mag-1, C41D11.9, ssup-72, rnp-2, T12G3.6, C49C3.7, rpb-6, F10E9.11, sel-13, kle-2, nbet-1, ZK1248.11,
ZK484.3, hsb-1, glb-26, ubc-18, snrp-3, taf-10, Y92H12BR.2, bud-31, mdt-20, gtf-2H3, zhit-1, blos-4, T13F2.2, lin-37, kbp-2, mif-3, chaf-1, VB0393L.2, ekl-4, cebp-2, F42H10.2, rnp-4, sna-1, lsm-1, Y62F5A.12
